# cholecystokinin receptor activity

Organism: Danio rerio
Source: Gene Ontology annotations
Aspect: molecular function
Evidence codes: IBA biological aspect of ancestor

Combining with cholecystokinin and transmitting the signal across the membrane by activating an associated G-protein to initiate a change in cell activity. Cholecystokinin can act as a neuropeptide or as a gastrointestinal hormone.

Genes annotated directly (1):
- cckar (cholecystokinin A receptor): enables, IBA

Identifier: GO:0004951
Synonyms: CCK receptor activity
Parent terms: is a G protein-coupled peptide receptor activity
